GO term: L-dopa decarboxylase activity
Species: Drosophila melanogaster
Database: Gene Ontology annotations
Description: Catalysis of the reaction: L-dopa + H+ = CO2 + dopamine.
Identifier: GO:0036468
Synonyms: 4-dihydroxyl-L-phenylalanine decarboxylase activity; DDC activity
Parent terms: is a aromatic-L-amino-acid decarboxylase activity
Aspect: molecular function
Evidence codes: IDA direct assay; IEA electronic annotation

Genes annotated directly (1):
- Ddc (Dopa decarboxylase): enables, IDA PMID:29037755; IDA PMID:33107224; IEA
